microRNA set: cellular response to interleukin-1 (GO:0071347)
Species: Mus musculus
Database: miEAA, GO Annotations indirect mature

microRNAs (118):
mmu-miR-1970, mmu-miR-125b-5p, mmu-miR-1981-5p, mmu-miR-434-3p, mmu-let-7i-5p, mmu-miR-488-3p, mmu-miR-329-3p, mmu-miR-30c-5p, mmu-miR-27a-3p, mmu-miR-1933-3p, mmu-miR-98-5p, mmu-miR-130a-3p, mmu-miR-3473c, mmu-miR-291b-3p, mmu-miR-3074-1-3p, mmu-miR-425-5p, mmu-miR-3108-5p, mmu-miR-302b-3p, mmu-miR-3064-5p, mmu-miR-124-3p, mmu-miR-743a-3p, mmu-miR-339-5p, mmu-miR-3110-5p, mmu-miR-27b-3p, mmu-miR-9-5p,
mmu-miR-29a-3p, mmu-miR-302d-3p, mmu-miR-410-5p, mmu-miR-295-3p, mmu-miR-495-3p, mmu-miR-1896, mmu-miR-142a-3p, mmu-miR-297b-5p, mmu-miR-466k, mmu-miR-761, mmu-miR-29b-1-5p, mmu-miR-129-5p, mmu-miR-21a-5p, mmu-miR-3086-3p, mmu-miR-294-3p, mmu-miR-669a-3-3p, mmu-miR-129-2-3p, mmu-miR-10a-5p, mmu-miR-126a-5p, mmu-miR-338-5p, mmu-miR-223-3p, mmu-miR-140-3p, mmu-miR-3470b, mmu-miR-33-5p, mmu-miR-466l-5p,
mmu-miR-17-5p, mmu-miR-875-3p, mmu-miR-30d-5p, mmu-miR-599, mmu-miR-1912-3p, mmu-miR-125b-2-3p, mmu-miR-15a-5p, mmu-miR-224-5p, mmu-miR-155-5p, mmu-miR-130b-3p, mmu-miR-1a-3p, mmu-miR-302a-3p, mmu-miR-5119, mmu-miR-16-5p, mmu-miR-758-3p, mmu-miR-5101, mmu-miR-30b-5p, mmu-miR-1894-3p, mmu-miR-139-5p, mmu-miR-30e-5p, mmu-miR-324-3p, mmu-miR-128-3p, mmu-miR-665-3p, mmu-miR-129-1-3p, mmu-miR-291a-3p,
mmu-miR-675-3p, mmu-miR-471-3p, mmu-miR-1971, mmu-miR-105, mmu-miR-3085-3p, mmu-miR-1224-5p, mmu-miR-1197-3p, mmu-miR-541-5p, mmu-miR-122-5p, mmu-miR-181b-5p, mmu-miR-146a-5p, mmu-miR-206-3p, mmu-miR-30a-5p, mmu-miR-297a-5p, mmu-miR-717, mmu-miR-511-3p, mmu-miR-150-5p, mmu-miR-1943-5p, mmu-miR-181a-5p, mmu-miR-5127, mmu-miR-3097-3p, mmu-miR-466i-5p, mmu-miR-146b-5p, mmu-miR-214-3p, mmu-miR-362-3p,
mmu-miR-384-5p, mmu-miR-1192, mmu-miR-706, mmu-miR-29c-3p, mmu-miR-27a-5p, mmu-miR-673-5p, mmu-miR-669o-3p, mmu-miR-5125, mmu-miR-1934-5p, mmu-miR-301a-3p, mmu-miR-743b-3p, mmu-miR-149-5p, mmu-miR-320-3p, mmu-miR-5135, mmu-miR-466d-5p, mmu-miR-669a-3p, mmu-miR-297c-5p, mmu-miR-10b-5p
